Organism: Homo sapiens
Source: Probes & Drugs

Targets (13):
- AMPC: biochemical pActivity 6.2
- FTL (ferritin light chain): biochemical pActivity 4.4
- GROL: biochemical pActivity 4.03
- GROS: biochemical pActivity 4.03
- HPGD (15-hydroxyprostaglandin dehydrogenase): biochemical pActivity 4.8
- HSD17B10 (hydroxysteroid 17-beta dehydrogenase 10): biochemical pActivity 4.55
- KMT2A (lysine methyltransferase 2A): biochemical pActivity 4.75
- MAPT (microtubule associated protein tau): biochemical pActivity 4.75
- MEN1 (menin 1): biochemical pActivity 4.75
- PTPN1 (protein tyrosine phosphatase non-receptor type 1): biochemical pActivity 4.19
- PTPN2 (protein tyrosine phosphatase non-receptor type 2): biochemical pActivity 4.18
- PTPN5 (protein tyrosine phosphatase non-receptor type 5): biochemical pActivity 4.29
- RORC (RAR related orphan receptor C): biochemical pActivity 4.65

Compound: WAY-299893
